Organism: Homo sapiens
Source: Harmonizome dataset COMPARTMENTS Text-mining Protein Localization Evidence Scores 2025
Set type: cellular component
Association: protein-cellular component associations from automated text-mining of biomedical literature
Measurement: association by text-mining

Genes (849):
PCDH15, CDH23, MYO7A, USH1C, POU4F3, ESPN, WHRN, ATOH1, IFT88, VANGL2, STRC, MYO15A, TMC1, GPSM2, ADGRV1, LHFPL5, USH1G, PRICKLE2, TMC2, CELSR1, CIB2, PRICKLE3, PRICKLE4, FZD6, USH2A,
CLRN1, VANGL1, PRICKLE1, OTOG, KIF3A, PAX2, ALMS1, MYO6, EMX2, TPRN, ARL13B, PDZD7, DVL1, MYO3A, GFI1, ELMOD3, GNAI3, CTBP2, DVL2, INVS, EYA1, EPS8, CCDC88C, OCM, IFT20,
TRIOBP, DCDC2, GPR156, SLC26A5, CACNA1D, TECTB, ELMOD1, MYO3B, SMPX, CC2D2A, OTOF, GRXCR1, EPS8L2, SIX1, FZD9, CDH17, KNCN, IFT172, BARHL1, CLIC5, DYNC2H1, DCDC2B, GRXCR2, NEUROG1, CALB2,
SHH, PTK7, OTOGL, SLC17A8, PKD1L1, CEP290, IFT27, TMIE, SOX2, FOXJ1, TMEM67, FOXG1, TWF2, PKD2L1, RFX1, FSCN2, CILK1, RPGRIP1L, BBS1, TECTA, BBS4, GJB2, INSC, LOXHD1, VEZT,
CLIC6, RIPOR2, KIF3B, MYH14, AHI1, ESPNL, ANKRD6, WDPCP, TULP3, OFD1, FSCN1, STT3A, CFAP52, WDR35, PRKD2, IFT52, PARD6B, JAG1, DNAAF4, NEUROD1, PKD1, RHOD, CCP110, CELSR3, SCRIB,
RSPH9, SMOX, COBL, NECTIN3, CDC14A, WNT5A, PLS1, RPGR, MINAR2, RFX3, TMEM132E, CEP250, CROCC, IFT80, NPHP4, KCNQ4, MCIDAS, RIPOR3, DVL3, RBM24, KIAA0586, PTPRU, CEACAM16, CCDC40, DAAM1,
RFX2, RDX, TTC8, SPAG6, CELSR2, CFAP126, MKS1, FGF8, TCTN1, ELMOD2, ACTG1, SAXO2, TJP1, B9D2, IFT57, DNAH9, PIEZO2, FGF10, RFX7, PVALB, RAB8A, CNTLN, CDC42, EYA4, NPHP3,
DNAH5, RIPOR1, CIB1, PCNT, FAT4, OTOS, CLDN14, MORN4, SERPINE2, ARSG, SLC26A4, CTNNB1, FGF3, GLI1, NPHP1, IFT25, CDHR5, RSPH1, GJB6, FOXI1, FBF1, LRRC23, PAX8, KIF7, TUB,
TMEM216, PCP4, KIF17, FUZ, ISL1, CDHR2, FOXI3, CCDC39, BMP4, TUBA4A, OTOP1, GLI3, HYDIN, CEP164, TTC21B, CCDC43, GBX2, CDKN1B, MYO1D, ANKEF1, ARMC9, DNAAF1, PITX2, LGR5, RHOA,
NEK8, IFT46, DNAI1, EZR, OCM2, CFAP298, DYNC2I1, CEP78, SFSWAP, PTCH1, IFT81, ELAVL3, INTU, DNAH8, GPRASP2, CEP97, DNAH11, SPEF1, SPTBN1, GATA3, PCARE, OSBPL2, SRRM4, ODAD1, SSTR3,
IFT140, STK32C, FGFR3, CD2, DNAAF19, B9D1, OC90, MACF1, STK32A, CBY1, ATP8A2, RAB3IP, FGF4, DNAAF3, FGF20, EHD1, LFNG, RSPH4A, ILDR1, DYNC2LI1, RABL2A, TTBK2, IFT122, CPLANE2, FGFR1,
DCHS1, CIB4, GLI2, TMPRSS3, TRIP11, OTOL1, FGF9, LMX1A, RAB11A, CCNO, SAXO1, POU4F1, NEK9, FGF18, PARD3, FGF5, FGF22, FGF6, FGF16, NOTO, HDAC6, KCNMA1, MYO1A, ODF2, FGF17,
COCH, SOBP, FZR1, BAIAP2L2, ANXA4, BBS2, GATD3, CHRNA9, OTOA, NEFH, IFT74, WNT11, DYNC2I2, GALNT11, MARVELD2, SPEF2, FZD2, CAPZB, KCNE1, DNAI2, PCDH11X, FGF7, TBC1D32, WDR19, CFAP57,
GMNC, ITGA8, DIAPH1, RSPH6A, CETN2, TCTN2, CALM3, IFT54, HES5, SLC12A7, DRC2, GAPDH, CCDC50, FJX1, CEP104, SUFU, CFAP65, ARL2, TRPV4, CALML6, STK32B, CALML4, CEP41, CALML5, CALML3,
MSRB3, GIPC3, TBC1D24, NIN, NHERF1, MYH6, XIRP2, DSTN, DYNLT1, WNT3A, DIAPH3, TMEM237, ZMYND10, DAND5, MYO7B, BBS12, SOX9, IQCB1, TMEM128, PAX6, CNKSR3, CLDN9, SDCCAG8, GPR161, SASS6,
DNAAF5, MYH9, ATAT1, EPB41, CFAP70, WNT4, RPGRIP1, DCX, SORCS2, STARD9, RGS14, KCNA3, CCDC63, PKHD1, SOX10, BBS7, TMEM231, DYNLT2B, NECTIN1, DMXL2, KCNQ1, AK8, CEP152, ARL13A, DRC4,
KLHL18, DLX3, CYS1, BDNF, WLS, CIB3, LMO7, PJVK, ODAD2, SLC12A6, CAMSAP2, JAG2, HIGD2A, JTB, LRRC56, IFT22, TMPRSS4, CALB1, ARHGAP12, KCNB1, ZNF837, DNAH7, SIKE1, FLRT1, TRPA1,
CAMSAP3, MAPRE3, ATP6V1F, CLIP3, SPZ1, DLX5, KRT79, CASP3, WNT7A, EHD4, STOX1, RAC2, KIF27, TSPEAR, KIFAP3, DNHD1, BSND, CETN1, EGF, IFT43, ACBD7, GPC4, RHOC, NEK2, FEM1B,
WNT9A, MCHR1, KIF3C, TUBGCP6, ARL3, RABIF, FRZB, TGFB1, NEDD9, AADACL2, GSN, NTRK3, MYO1E, OTX1, FZD7, STMN4, E2F5, TCTN3, ZPR1, DNALI1, GRK1, NME8, DAB2, CDHR1, TES,
ODAD3, DYNLL1, MYH10, PLS3, PARD6G, MUC5B, CETN3, OMP, SRRM3, PDE6D, TWF1, IFT56, KCNG4, DNAAF11, MINDY4B, GRK7, KATNIP, CRYM, IHH, AXIN2, KCNJ10, TEKT2, DEUP1, FZD8, WDFY1,
P2RX2, C1QL1, DKK1, NTRK2, BMP7, CTSC, PLK4, CCDC148, MYCN, CFAP300, PACSIN1, OTUD4, CCER2, STX3, MCOLN3, LNX1, DRAXIN, EVC, ADCY8, GJB3, XCL1, DYNLRB2, SYNGAP1, OTX2, ANKS4B,
GRHL3, MUC5AC, SPARCL1, SDF4, HARS1, NEK1, NHERF2, LGALS4, STK26, ASCL1, AKT1, DNTT, CHD7, ETAA1, MYO1H, PALS1, SEC24B, SCIN, FZD1, DYNLL2, CEP135, DNER, CDKN2D, COL11A2, CEP63,
PRKCZ, AK7, CNTRL, GCM2, SFRP5, SLC30A4, CHRNA10, GSK3B, ESRP1, CCDC78, GJB4, TMEM217, PMEPA1, LHX3, TCF15, SPTAN1, CACNB3, SLC4A7, BBS9, TFAP2A, DYNLT3, BBS5, NTF3, PRIM2, DLL1,
NHLH1, CCDC60, LENG1, CFAP221, MAP6, MNS1, EXOC5, MSN, CEP89, HYLS1, RIBC1, SH2D6, ELMO1, E2F4, DYSF, DRC1, ASIC4, OVGP1, AK5, ANKRD30B, DICER1, TJP2, ZMYND12, ATP6V1B1, FDX2,
NUMA1, CRB3, TRPC1, FZD4, PRKD1, HELT, MYO5A, SLC12A2, TMOD4, SPAG1, GAP43, SRP19, INPP5E, CEP295, ARHGEF11, LEF1, ATP1B2, BICC1, SMURF2, KIF24, XRRA1, FHAD1, STK11, S100B, VPS72,
LGALS3, CEP19, RAB8B, TRIM8, DBN1, LZTFL1, RAB23, CYP26B1, PKD2L2, CCDC88A, PRPH2, CIART, ACTN4, CEP192, PACRG, KRT5, CFTR, DYNLRB1, ASIC2, RSPH3, WDR1, PSMC3, S100A1, WNT9B, UBR3,
SLC26A2, ETV4, KIF6, PKD1L3, CPAP, CFAP20, CIC, MAGI2, RORA, NDUFA6, FBXO2, CDC50A, LRRTM2, CPLANE1, PIEZO1, SHROOM3, SLC4A1, MFNG, LEFTY2, CEP120, HTR6, DYNLT4, TULP1, DYNLT5, MYO10,
PROX1, SOX8, ATP2B4, CEP83, RP1L1, NUMB, ACER2, MYC, SRCIN1, SLC1A3, ATXN10, RNF7, STIL, LCA5, SLITRK6, SPATS1, WDR93, TTLL3, DAW1, ATP6V1H, KIF19, PPP1R35, POTEF, CEP128, POU3F4,
RBPJ, CIMAP3, LINC02560, SPATA7, NUMBL, TEDC1, CFL2, TMEM218, TMEM107, FGFR2, NEURL4, GRHL2, ANKFN1, BBIP1, KCNJ2, ASAP1, SYNJ1, LRP5, TTC23, GOLGA2, OLIG1, GFAP, ZNF714, TRPC3, CA2,
CEP43, RTKN, ANKRD24, TRPC6, DOCK4, BICDL2, ARFGAP3, NSD2, CDH2, ATP6V0A4, INS, NEUROG2, ASIC3, CCDC18, NKX6-2, SIX2, CFAP161, AXIN1, PLCXD2, ANK2, ASIC1, MSX1, MRTFB, MYCBP2, SMARCA4,
TEDC2, SELENOI, PCM1, COL9A1, MINAR1, ANO1, NKX6-1, RFX5, ATP2B1, MYH15, TPCN1, ARL16, CLRN2, NOX3, PAX3, DTD1, ANKS6, PXDNL, EPCAM, PLEKHO2, KLK15, PXDN, FGF13, NKD1, LLGL1,
CEP170, WNT1, NES, LOXL3, H2BC21, S1PR5, TMC8, IFT70B, PTPRQ, TNPO1, CLCNKA, NME7, LYPD1, MARK2, CAPN6, TUBE1, CFAP43, SLC4A5, CCND1, ANK1, ARHGEF6, LOC102724652, DZIP1, SLC4A2, TP53,
RSPO1, ELP3, ELMO3, NDP, RYK, SHOX2, TRPV5, NRCAM, WIF1, PDGFRA, GATAD2A, DMTF1, OLAH, PLLP, EPS15, NKX2-2, NPTN, CDH15, STRADA, LGR6, PLK1, LRTOMT, IFT38, PLP1, CTHRC1,
PFN4, FBXL8, CSRNP3, RILPL1, LAMB1, PKN3, PFN3, LMAN1L, PFN1, WNT5B, CRB2, HASPIN, ATP8B1, GLB1, SCGB1A1, ARF4, DNAH2, KIAA0319, CAPZA1, UPRT, STK10, STX8, GTF2IRD2B, OTP

Set: Kinocilium
A nonmotile primary cilium that is found at the apical surface of auditory receptor cells. The kinocilium is surrounded by actin-based stereocilia. (Gene Ontology, GO_0060091)
Link: http://amigo.geneontology.org/amigo/term/GO:0060091
